Gene set: negative regulation of TOR signaling
Species: Homo sapiens
Database: Harmonizome dataset GO Biological Process Annotations 2023
Description: Any process that stops, prevents, or reduces the frequency, rate or extent of TOR signaling. (Gene Ontology, GO_0032007)
Link: http://amigo.geneontology.org/amigo/term/GO_0032007
Set type: biological process
Association: gene-biological process associations from curated gene annotations
Measurement: association by literature curation

Genes (55):
AKT1S1 ATM BMAL1 CASTOR1 CASTOR2 CASTOR3P DDIT4 DEPDC5 DEPTOR ENDOG EPM2A FLCN FNIP1 GSK3A ITFG2 KICS2 KPTN MAPKAPK5 MINAR1 MIOS NPC1 NPRL2 NPRL3 NUAK1 NUAK2
PDCD6 PRKAA1 PRKAA2 RNF152 RNF167 RPS6KA1 SAMTOR SEC13 SEH1L SESN1 SESN2 SESN3 SH3BP4 SIRT1 SPAAR STK11 SZT2 TBC1D7 TIPE1 TMEM127 TSC1 TSC2 TSSK1B TSSK2 TSSK3
TSSK6 UBR1 UBR2 WDR24 WDR59
